Berardius bairdii: curated Gene Ontology annotations
Source: UniProt-GOA
Evidence codes: ISS sequence or structural similarity

NADH dehydrogenase (ubiquinone) activity (molecular function, GO:0008137)
- MT-ND4L (NADH-ubiquinone oxidoreductase chain 4L): enables, ISS

mitochondrial inner membrane (cellular component, GO:0005743)
- MT-ND4L: located in, ISS
- MT-CYB (Cytochrome b): located in, ISS

respiratory chain complex I (cellular component, GO:0045271)
- MT-ND4L: part of, ISS
